Set: krebs ii ascites cell
Species: Homo sapiens
Database: Harmonizome dataset TISSUES Text-mining Tissue Protein Expression Evidence Scores
Set type: tissue
Association: protein-tissue associations from automated text-mining of biomedical literature
Measurement: association by text-mining

Genes (52):
H3C15, H3C13, H3C14, RPS3, HBB, LDHAL6B, CFI, LIF, CHKA, LDHAL6A, H2AC4, H2AC8, H2BC18, H2BC26, H2BC9, H2BC5, H2BC1, H2BC7, H2BC4, LDHB, ALPI, LDHC, EEF2, H4C15, H4C6,
H4C1, H4C5, H4C3, H4C4, H4C12, H4C11, H4C9, H4C2, H4C8, H4C14, H4C16, H4C13, SCGB1A1, ANXA2, PLA2G1B, RPS6, LDHA, H2AC20, H2AC18, H2AC19, IFNA2, LGALS1, PCLAF, RNASEH2A, INS,
NT5E, ODC1
